Relations of Homo sapiens CYP4B1 in curated interaction databases, through Pathway Commons

CYP4B1 interacts with DFFA (IntAct) [PMID 17353931]; PKLR (IntAct/BioGRID) [PMID 28514442]; RNF208 (BioGRID) [PMID 31862882].